Disease: syndromic sensorineural deafness due to combined oxidative phosphorylation defect
Species: Homo sapiens
Database: GenCC gene-disease validity submissions
Identifier: MONDO:0018706

Genes (1):
- MRPS7 (mitochondrial ribosomal protein S7): supportive (autosomal recessive, Orphanet) PMID:25556185
